# cytoplasmic microtubule

Organism: Dictyostelium discoideum
Source: Gene Ontology annotations
Aspect: cellular component
Evidence codes: IBA biological aspect of ancestor; IDA direct assay

Any microtubule in the cytoplasm of a cell.

Genes annotated directly (3):
- eb1 (microtubule-associated protein EB1): is active in, IBA
- dhcA (cytoplasmic dynein heavy chain): is active in, IBA
- tsuA (ULK family protein kinase): located in, IDA PMID:18708585

Further genes annotated to more specific terms (1):
kif10

Identifier: GO:0005881
Parent terms: is a microtubule; part of cytoplasm
Child terms with annotated genes: astral microtubule (2)
